perindopril pharmacodynamics pathway
Rattus norvegicus, Rat Genome Database Pathway Ontology annotations

The pathway of perindopril-target interaction and of the biochemical or physiological responses to drug. The drug is an ACE inhibitor used for the treatment of hypertension and also for other cardiovascular and kidney diseases. Genetic variations can cause differences in the response of the organism to the drug.

Identifier: PW:0001718
Parent terms: is a ACE inhibitor pharmacodynamics pathway; is a perindopril drug pathway
Evidence codes: ISO sequence orthology

Genes annotated directly: ISO from SMPDB (4):
- Agt (angiotensinogen)
- Ace (angiotensin I converting enzyme)
- Ren (renin)
- Agtr1a (angiotensin II receptor, type 1a)
